Cobalamin transport complex
Homo sapiens, Enrichr library Jensen COMPARTMENTS

Set type: proteins located in a subcellular compartment
Resource: http://compartments.jensenlab.org/

Genes (13):
CBL, CBLIF, CDR1, CUBN, LAMP2, LMAN1, MMUT, MTR, PSEN1, SELL, TCN1, TCN2, WDTC1
